Phenotype: increased sodium export
Species: Schizosaccharomyces pombe
Database: PomBase single-locus phenotype annotations
Description: A cellular process phenotype observed in the vegetative growth phase of the life cycle in which the export of sodium ions out of a cell occurs to a greater extent than normal.
Identifier: FYPO:0001825
Synonyms: increased cellular sodium export; increased sodium export during vegetative growth; increased sodium export from cell; increased sodium ion export
Parent terms: is a abnormal sodium export

Genes whose perturbation gives this phenotype (1):
- nhe1 (plasma membrane/prospore membrane sodium ion/proton antiporter Nhe1/Sod2): nhe1+ (wild_type, Overexpression, Substance quantification) PMID:1314171; nhe1+ (wild_type, Overexpression, Substance quantification) PMID:9622480; sod2-1 (unknown, Not assayed or wild type, Substance quantification) PMID:1314171
